GO term: hypoxanthine salvage
Species: Dictyostelium discoideum
Database: Gene Ontology annotations
Description: Any process that generates hypoxanthine, 6-hydroxy purine, from derivatives of it without de novo synthesis.
Identifier: GO:0043103
Parent terms: is a purine nucleobase salvage; is a hypoxanthine biosynthetic process
Aspect: biological process
Evidence codes: IBA biological aspect of ancestor

Genes annotated directly (1):
- ada (adenosine deaminase): involved in, IBA
